# PMC10180618-41598 2023 34847 MOESM1 ESM.xlsx-Brazil DM-genes DMPK

Organism: Homo sapiens
Source: Enrichr library Rummagene kinases
Set type: gene sets mined from supplementary tables of open-access papers
Resource: https://rummagene.com/

Genes (722):
TMEM130 CACNA1E HS3ST3A1 GPX3 METAP2 FOXD3 NELL2 ANKRD63 DLGAP1 ZSCAN30 RSPO1 F8A3 SNX18 NUTM2F PAN2 SIX2 ITPKB PHRF1 TEAD3 ELP3 ARID4A USP17L26 PELP1 USP17L13 LAMA1
HFE SLC25A18 PTER CD8B2 MEGF8 SYNDIG1 PUS1 BFSP1 DMRTA2 AQP12B KCNT1 DNAJC7 PGAP3 MLST8 COG2 USP17L15 VARS2 CHRFAM7A PPP1R11 WFIKKN1 CDCA7 GUCY1A1 GTF2H2C_2 NELFCD ZNF91
TSC1 MGST1 EMX1 PTK2 CT47B1 PALM POC1B TENT5B AQP5 CT47A6 BTN2A2 KRT80 CACHD1 JPH4 MFSD6 KCNJ18 ACTL7B SHC2 SCN3B EGFL6 MOB4 POU4F3 KLHL36 RPS13 ARHGEF10
DCAF4 TTN SSX6P LRTOMT GNL1 ETS2 COL26A1 SSC5D MAPK12 MS4A6E CT47A4 GNAI2 CHST1 APP CLHC1 BSPRY ZMYND15 MUTYH CT45A7 SOX14 EPB41L2 MYCBP2 BGN EPC1 CNTNAP2
SYMPK AQP12A ADGRG1 ADAMTS19 CHRNB2 KANSL1 CAV1 RSPH6A CPPED1 KCNH2 ROBO3 ZBTB9 USP17L7 PPFIA3 CDC16 NKAPD1 IRX2 NAV2 MYH10 LHX9 MPPED1 BACE2 FAM76A EIF3CL ZNF729
BTN2A3P TM7SF2 LMO1 B3GALT4 EFHD1 SSX5 CT47C1 WASHC3 TMEM161B SLC17A9 SRGAP3 GPC3 USP17L1 DPYSL3 EXOC5 PUF60 KIF20A GPHRA CHD9 GRIN2C SPTAN1 NPHS1 DUSP26 DNAJA4 PAX2
NPTX2 P3H4 IGF2BP1 CD55 BRD2 MEIS3P1 UCHL5 F8A1 SEC23B SEC13 DMRTB1 SSX4B IFITM3 KCNJ12 ABCB7 CT45A1 HDGFL1 LILRA4 EDARADD ENTR1 THSD7B NOTUM DCBLD1 RASSF10 KRT8
ZNF746 CARD10 FOXA3 OTUB2 NLRP7 ZNF341 HMGXB4 GON4L UNC45A LHX6 TMEM151A ARHGAP20 OTP PIAS3 PLPPR3 PRDM13 MFSD8 LAS1L B3GAT2 LORICRIN ASAH1 POU6F1 HGFAC CEACAM16 PCBP4
SACS TRPM8 LARP4 CCDC82 HLA-DMA APOL2 BNIPL NUTM2D TMEM68 CSPG4 PPM1E ZNF107 PRR29 HRC CASKIN1 TMEM150C USP17L3 USH1G USP17L28 ABCA2 ARHGAP23 RNGTT USP17L19 CHCHD7 PRKAA2
PNMA6E CASKIN2 POLA1 ASPNAT NAGS PNMA6F MYOZ3 TNFSF12 ISLR2 AVPR1B PCDHA6 POM121B A1CF EMD NGLY1 PITX3 RIMBP3B USP17L4 CT47A11 SNX14 TNN PXDN NUTM2B DVL3 SHOX2
WDR46 TMEM8B UBAP1L USP17L2 BAIAP2 CFAP410 ZNF99 GBX2 ONECUT1 KCTD7 NAPRT VGLL2 PISD FIGNL2 TSEN15 OLAH DISC1 TRAPPC13 GFM2 SRMS CRX C2CD4B FBXO11 LRRC41 SSX1
SOX9 RHOD SLC7A10 CT45A9 CDX2 USP17L11 DUSP18 MCM3 DSCAM SLC37A4 INTS11 RHBDF1 ARHGAP36 CFAP97D2 NKX6-1 STX16 LILRA3 ICE2 JRK TRIM50 BMP4 SCN3A POM121 USP17L8 G0S2
PCDHAC2 AGO3 TMEM116 ZNF521 TMEM182 BIRC7 MUC5AC MYT1 UNC93A GSKIP INO80 PIGX CHD3 CT47A3 DFFB MTUS1 STAG1 HNRNPR POLD2 MKNK1 SBK2 CERS3 NLRP14 TMEM51 NFKBIE
FLI1 FOXC2 WWP2 RIPPLY3 PTGES2 CT45A5 SOX8 GARIN5B TOMT TMIE NCOR2 RNF182 MAP4K4 EIF3C JMJD4 GPHRB ARHGAP12 NUTM2G SLC25A36 SULT2B1 SHMT2 EGR4 MYOM2 MS4A6A NCALD
RIMBP3C SLC17A7 MPP7 DEPDC5 ERVFRD-1 ORC4 IER3 LILRB2 ALG13 ZNF208 CYLD CELF5 SMC4 C2CD4C CT47A12 CACNA1F MOBP CHTF8 ATG9A STK26 SLC16A8 MEIS3 CENPE SLC22A9 USP17L6P
MMEL1 SSX7 MTRF1L RANBP3 PPM1B CT47A1 TKTL1 ZNF274 CHAC1 CT47A8 NRP1 CT45A2 USP17L22 GLI2 RBM15 IFITM2 ARNT ADGRF5 SSX2B CNRIP1 MED24 GAB1 NUTM2A FOXF2 PRMT5
CFAP44 ABCF3 DDOST EPPK1 NR3C1 CT45A8 RPS9 VWA5B1 CHRNA7 ZNF143 POLE2 CT47A7 TMEM164 SESN3 PRKRIP1 PLEKHG4 NKX1-1 SOWAHB KMT5A ASCL4 PERM1 SOX30 NEFM USP17L21 SCRT1
KRT23 CHD4 CHRNA4 CTAG1A TLE4 IGSF8 CPNE7 KDM3A BARX1 TCEAL5 MBTD1 PCDHB5 KCNQ3 KIFC2 SPINK5 WDR25 COL17A1 ARHGEF1 FAM3A SLC22A10 USP17L5 STAMBP CTAG1B LOXL4 KIF3A
INSM1 SACK1A POM121C DCAF4L1 CT45A3 ESPNL EDEM2 TNFSF12-TNFSF13 JAG2 RPS26 NELFE RPS6KA3 MYBL1 APLP1 MBD4 IFT74 NUTM2E LIN28B DYNC1I2 EPB41L4B USP17L18 RALBP1 LBX1 FEZ1 PFN2
PPP2R2A GLIS2 WIPF3 KCTD14 DHFR TERT LRRC4B LTBP4 LILRA2 EXTL2 YTHDF3 COL22A1 MEIS3P2 HELLS RIMBP3 RWDD2B CT47A2 ADH4 SPATA18 USP17L10 DCLK2 AP5S1 SSX3 ACADVL PROM2
VKORC1 SSTR5 BAG6 LAMB3 TARS2 COX8C GRIP2 IKBKB LAMA4 PLA2G2F HERC3 COMP VWA1 TOB1 HSPA1B SF1 BTN2A1 ADARB1 ITM2C OTOF ASCL1 MRPL55 BCOR VIT CLASP2
BOD1L2 CASTOR1 CCNL1 MMP2 SP9 F8A2 TULP3 TKT CLDN5 FAM120B NOX3 USP17L24 RAB31 RIPK4 SMOC1 MAP6 SYPL1 DNTTIP2 TSPEAR HNF1B RANBP2 VDAC1 TMEM63B COL5A2 CXCL14
LMX1B USP17L30 FNDC9 MYLK MUC6 TICRR GGA3 IRX6 EGR2 DLGAP3 ARHGAP11A MUC2 EMILIN3 APOL1 CT45A6 FOXL2 DCAF4L2 NKX2-5 SPATS2L TRIM26 BOD1 CDH24 ABCB4 ATXN2L TPM2
LHX3 SSX9P SUV39H2 IKZF4 RPS26P11 TNIP1 PTP4A3 AGXT APC2 ERCC6L WDSUB1 UPF3A CRISP3 TFPT PRMT3 SOX1 USP17L27 F5 DCP1A CLDN18 RYK CD8B HDX SLC38A9 PPP1R21
PGPEP1 AMIGO1 USP17L25 ANKRD35 CEP78 WDR81 DHFR2 NLRP2 CNTN3 PITPNB PTPRN2 TNFSF4 SP8 LILRA1 CCM2L MAP2K6 FOXI2 SRSF2 MEF2C GUCY2D KRT9 DERPC LILRA6 HMX3 PLCD1
ETV4 SH3GLB2 PAX8 BHLHE22 RBPJ METTL15 DMBT1 GTF2H2 FMR1 METTL15P1 NR1H3 LACTBL1 USP17L17 NKX2-2 PCGF5 PARP11 KCNJ3 PCDHA8 NLRC4 CDHR4 SEZ6L2 DDX3X SACM1L TCF19 NUSAP1
VPS37D USP17L20 SLC22A25 RGS11 HOMER2 GIPC3 PARP3 SAC3D1 YY1AP1 SSX2 MCM8 CIP2A USP17L12 ZBTB45 STOML1 CT45A10 CT47A9 DHX30 MRPL22 SSX4 LILRB1 IRAG1 FUT1 CEP95 SPEG
LILRB5 EGFLAM NLRX1 PRDM1 KCNC1 MAP3K14 MGAT5B CT47A5 ARHGEF2 PCARE SPTBN4 USP17L29 TXNRD2 OR2T1 ZNF329 STEAP2 LANCL1 ALOX5 EPHX3 PRPF38B STRA6 PANK4 CCDC93 LSR FEZF2
ACVRL1 MAN2B1 SSX8P CCDC14 ST3GAL4 CPT2 VPS52 CT47A10 GTF2H2C ADCY8 CDIP1 LUC7L2 POLI PLIN1 ARX OSBPL9 STARD8 BPIFB4 FGF3 FCER1A SYNJ1 GNE

Study: PMC10180618
